PMC2192627__F1
Homo sapiens, Harmonizome dataset PFOCR Pathway Figure Associations 2023

Signaling mechanisms involved in lifespan regulation and the cellular response to genotoxic stress (Pathway Figure Optical Character Recognition, )

Study: PMC2192627
Link: https://pfocr.wikipathways.org/figures/PMC2192627__F1.html
Set type: pathway

Genes (8):
- IGF1 (insulin like growth factor 1)
- SIRT1 (sirtuin 1)
- TSC1 (TSC complex subunit 1)
- IGF1R (insulin like growth factor 1 receptor)
- TSC2 (TSC complex subunit 2)
- ATM (ATM serine/threonine kinase)
- MTOR (mechanistic target of rapamycin kinase)
- IRS1 (insulin receptor substrate 1)
